Organism: Mus musculus
Source: Gene Ontology annotations
Aspect: cellular component
Evidence codes: IDA direct assay; IMP mutant phenotype; ISO sequence orthology

Genes annotated directly (3):
- Akap9 (A kinase anchor protein 9): located in, IDA PMID:29891944
- Bbln (bublin coiled coil protein): located in, IMP PMID:33857431; ISO
- Crocc (ciliary rootlet coiled-coil, rootletin): located in, IDA PMID:29891944

GO term: subapical part of cell
The region of a polarized cell that is just below the apical region. For example, in a polarized epithelial cell, the apical region has an exposed surface and lies opposite to the basal lamina that separates the epithelium from other tissue so the subapical region is further from the exposed surface and closer to the basal lamina.
Identifier: GO:0120219
Synonyms: subapical region of cell
Parent terms: is a cellular anatomical structure
